Organism: Homo sapiens
Source: miEAA, NPInter mature

microRNAs (10):
hsa-miR-339-5p hsa-miR-4288 hsa-miR-933 hsa-miR-759 hsa-miR-764 hsa-miR-383-5p hsa-miR-632 hsa-miR-370-3p hsa-miR-3186-3p hsa-miR-15b-5p

microRNA set: PGD
